microRNA set: GO0033674 positive regulation of kinase activity
Species: Mus musculus
Database: miEAA, miRWalk GO mature

microRNAs (3):
mmu-miR-125b-5p, mmu-miR-17-5p, mmu-miR-140-5p
